Transcription factor: BHLHE41 (basic helix-loop-helix family member e41)
Species: Homo sapiens
Database: ChEA3 tissue library, other lower GI
Content: genes co-expressed with the factor in samples of this tissue

Co-expressed genes (300):
RP11-680E19.2, RP11-811I15.1, OR2T10, AC093084.1, RGS7, RP11-529A4.4, TENT5D, TRBV5-7, PRAMEF27, PRAMEF5, AC009237.17, AC009238.7, RP11-366M4.19, WFDC9, CT47A7, CLDN16, RP11-432M8.11, MRPL45P1, MBD3L2, ERBB4, SUMO2P1, RP11-432M8.17, RP11-554D14.3, BCRP9, TRIM53CP,
AC093698.4, CTD-2127O16.2, IGFL1, MAGEC1, TRIM49C, RP11-321E2.8, LEUTX, PRAMEF34P, GJA8, OR2T3, RP4-789D17.4, SSX2, MAGEC2, SSX1, AP000705.6, PRAMEF2, SOSTDC1, CARS1P2, FLG, HOXC13, AC002075.3, TRIM49D1, EYA4, OR2T2, TRIM53BP,
TRIM49, RP4-775C13.3, RP11-688H10.1, TRIM53AP, TRIM51BP, MRGPRX1, CRIPTOP7, TRIM43, AC009237.16, TRBV7-4, CTC-459F4.7, RP1-253B10.1, MARK2P5, FOXR2, RP11-447G11.1, KRT75, RP11-322L17.1, LRRN4, KRTAP19-7, PRPF19P1, RARRES2P8, RP11-478L17.1, SSU72L1, HMGN1P17, CDH6,
RP11-25D10.2, RP11-321E2.13, AC005758.1, GYG1P2, RP11-432M8.9, RP11-548K12.4, MAGEA11, RP11-188I24.1, SOD2P1, SSU72L4, TRBV7-7, RP11-415I12.2, MTND2P23, OR7E19P, MBD3L3, PDSS1P2, MRPL49P2, H2BW1, CTC-432M15.3, RP11-554D14.4, KRT6A, RP11-432M8.8, RP11-548B3.3, OR13K1P, FAT2,
IGFL1P1, PRAMEF12, LONRF2P1, TRBV17, AC009238.8, RP11-698E18.1, MAGEA12, SELENOV, OR51B8P, UBTFL3, GNG5B, CTB-161J7.2, OR5AW1P, TEX36, ABLIM1, CLDN1, TRBV5-8, SSU72L6, MYL7, RP11-419C19.1, SNRPD2P2, SBK2, SLC48A1, CTD-2535P7.2, PRAMEF4,
RP11-1079J22.1, RP11-1324A7.2, RP11-476J6.1, RP11-167P23.4, OR2T11, RASSF8, SPOCK2, HMGN1P9, AC079741.2, GTF3AP2, H2AC9P, RP11-286B5.1, NDUFB4P9, RP11-134E15.1, RP11-702C7.2, RP11-554D14.5, PLK2, KLK5, FSCB, WFDC13, RP11-12D5.3, FKBP1AP2, RP11-807H22.6, AMBN, RP11-9G10.1,
HIGD1AP15, RP4-663N10.2, KRT80, RP11-69L16.6, WNT10A, RP11-547M24.1, TAF9P3, SSX2B, PDCL2, RP1-179P9.3, AKAP8P1, AC254944.1, TRBV12-2, UPK3B, RP11-480D4.4, MBD3L4, RP11-548K12.10, PRAMEF8, LSM14A, RP11-560I19.2, PRDM13, DHFRP1, CDH2, CPNE4, EPHA7,
TRBV12-1, NKX2-4, GRID2, CTC-534B23.1, AC000362.1, PCDHA12, AC104389.32, PCDHAC1, RP11-536C10.26, TRBV5-4, VIT, GRIN2B, NMU, CSRNP3, OLA1, FGF18, OR2T34, COL11A1, TBX20, CALHM4, HMGN3P1, OR51B4, SCGB1C2, CSE1L, OR2G6,
VN1R28P, AC006262.11, RP11-50D9.4, RP11-466C23.5, SPDL1, C13orf42, OR51M1, SSPN, SAV1, CCNA1, ALPK2, TARDBPP1, PPP4R3C, YWHAEP1, TENM2, CTD-2515C13.1, RP11-445P19.2, RPL31P61, ZNF619P1, AC090774.2, RP11-123C21.1, LL0XNC01-138C3.2, RP11-252I13.1, HMGA1P7, RP11-564D11.3,
HSPE1P21, WFDC10A, PIGCP2, SLC6A15, PRAMEF14, RP11-746M1.2, AC009517.2, OR11N1P, ST13P14, ZNF607, CCNI, RP11-731C17.1, SLC38A8, SLC7A5, TRBV12-5, MAGEA3, RP11-612J15.3, RP11-735A19.2, RP5-862P8.3, PRAMEF7, RP5-1158E12.2, CCNE1, LGALS14, CTD-2311B13.10, ZFP64P1,
YPEL5P1, PODXL, SERPINB12, RPSAP44, SIX1, GAL3ST3, TRIP13, TRIM43B, KLF18, SRP72, OR10A3, GABRA6, ANKRD1, GPR45, ZIC2, KLHL14, UQCRBP2, TRIM48, RP11-305F5.2, CDK15, RNASEH1P2, OVOL3, FIGN, RP11-321E2.10, APLP1,
RPAP3, TRIM51EP, AC004006.2, RAD23BP3, RP11-1113L8.6, SIGLEC30P, UCHL1, TRBV26, GLIS3, LLNLR-285B5.1, USP17L13, ZNF280B, ZIC5, CTA-276O3.4, AC010740.1, EPCIP, SNRPBP1, AQP4, PMAIP1, RP11-265D20.1, IMPG2, OR2T32P, CES5AP1, RP11-168A11.4, ATP6V1E1P1
